phosphopantothenoylcysteine decarboxylase activity
Caenorhabditis elegans, Gene Ontology annotations

Catalysis of the reaction: N-[(R)-4-phosphonatopantothenoyl]-L-cysteinate + H+ = CO2 + pantetheine 4'-phosphate.

Identifier: GO:0004633
Parent terms: is a carboxy-lyase activity
Aspect: molecular function
Evidence codes: IBA biological aspect of ancestor

Genes annotated directly (1):
- ppcd-1 (Flavoprotein domain-containing protein): enables, IBA
